# OSR1 (odd-skipped related transcription factor 1)

Organism: Homo sapiens
Source: ChEA3 tissue library, adipose
Content: genes co-expressed with the factor in samples of this tissue

Co-expressed genes (300):
BNC1, PROCR, GAS1, WT1, LSAMP, TCEAL2, FAM110C, EPS8L1, BCHE, CLDN1, KNDC1, CARNS1, DPYS, ANXA8, SMPD3, LRRN4, CGN, ANXA8L1, KLK11, BICDL1, RPRM, MMP24, ANGPTL7, DISP1, C1R,
CYP2J2, FRAS1, TCEAL6, MYRF, SLC28A3, WEE1, KLK8, MSLN, SERTM1, GATA5, RP11-96K14.1, MST1, MGARP, SMTNL2, RSPO1, RAET1E, PAGE4, PTN, KLK7, TGM1, FLRT2, CFB, TMEM98, CRB2, FAM153B,
DRC11, LAMB1, LYPD6, OGN, IFT140, GATA6, EPCIP, EEF2, GJA1, VTN, ADGRG6, HSD17B6, ITLN2, CCT7P2, INMT, ASTN1, EZR, SLC39A8, ASAP3, ODAD2, IL20, BBS12, MEDAG, SYT4, ALOX15,
LAMC1, RP11-652G5.2, CGNL1, CA11, PFKM, ALDH1A2, SUSD5, AOX1, RAB11FIP3, CCL21, PTGIS, GFPT2, VIPR2, ITGB8, DSC3, TMEM119, TMEM255A, SNAI2, GOLGA2P7, CCDC74B, KIF7, C19orf33, UPK1B, SEMA5A, ADGRD1,
CXADR, SPEG, LPAR1, CDH3, ASPHD1, HEG1, TMEM151A, HHIPL1, RARRES1, KCTD8, NNMT, THSD4, ILDR2, DEPTOR, TRIM71, CLSTN1, COLGALT2, PCDH20, PRKG1, GSDME, FBN1, UGDH, TXNRD1, CBLN4, DOK4,
PRR15, PTGS1, FZD1, FN1, IL36R, DLG2, DSE, MPZL1, PRKD1, PDGFRA, SCEL, TCEAL3, ATP8B2, FKBP7, DNAJC22, RAB40A, PCDHGB4, HLX, MORF4L2, MAMSTR, NAB2, AADACL2, SGMS2, NUDT11, PNMA2,
NXPH2, RPS2P5, EVC, SIX2, GCNT1, PHYHIP, EPHB6, RIPOR3, COL6A1, ITGBL1, PABPC1L, FZD8, SGO2, HAND2, GALNT9, CDH10, NALF1, CDCA7L, SH3PXD2B, ANTXR1, MAPK15, FAS, NEXN, NFATC4, CBX6,
ADAMTS2, COL6A2, NEO1, BNC2, SLC7A11, SLC44A1, RP11-443P15.2, MRGPRF, CLDN15, COL6A3, ERBB2, KLK5, PTGFRN, EPS8L2, KCNA4, TIMP1, SACK1H, ARNT2, B3GNT9, AC090954.5, CLEC11A, OSBPL5, GPR173, COL6A4P2, VASN,
DDX25, S1PR2, FAM3C2P, SGK1, TMEM240, IER5, NKX3-2, S1PR3, OLFML3, MARVELD1, FEZ1, TXLNA, ZNF474, RAB34, SGPP2, RP11-1212A22.1, TRNP1, EVC2, SLPI, LXN, MMP2, TCEAL4, RP11-958N24.1, MEIS3, PLXNA1,
CCDC78, CDC42EP5, EMILIN1, KIRREL1, CRISPLD2, KLK12, PRKCI, LPCAT1, EID3, FBN2, IGFBP6, CACNA1G, SH3BP4, PCDHGB5, CCBE1, TNFRSF1A, TSPAN5, PAPPA2, GLT8D2, LMAN2, ZNF425, HS6ST1, GOLM1, MUC16, PDPN,
DSP, DZIP1, IL18, ELFN1, RNH1, CPT1C, C1RL, FKRP, NFASC, PCDHGA12, MYC, CEBPD, KDM5B, PCDHGA11, CTB-50L17.10, CLIP2, CCDC102A, TOB1, CFI, RECK, MYO5B, AADACL4, RP11-466H18.1, FAM153CP, PHETA2,
GPX8, SYNGAP1, MFAP2, IL1R1, CFAP96, BEND6, BASP1, MEIS1, COL3A1, IER5L, CHD3, IMPDH2, MET, FLNC, TENT5B, SLC13A3, LAYN, SLC38A2, YEATS2, MFGE8, GPSM1, GLIS3, ZNF668, SPECC1L, SBSPON
